MAZ (Homo sapiens): relations recorded in MSigDB transcription factor motif sets

MAZ controls expression of AAMDC; AAMP; ABCA1; ABHD8; ABI2; ABI3; ABL1; ACAN; ACAP1; ACKR1; ACOT11; ACTB; ACTC1; ACTR1A; ACTR3; ACVR1; ADAM11; ADAM15; ADAM17; ADAM19; ADAM22; ADAMTS1; ADAMTS15; ADAMTS3; ADAMTS4.
MAZ controls expression of ADAMTS5; ADAMTS9; ADAMTSL2; ADAMTSL4; ADAMTSL5; ADAP1; ADCY10; ADCY4; ADD3; ADGRB2; ADGRG1; ADGRL1; ADGRL3; ADIPOR1; ADORA2A; AEBP2; AGAP2; AGBL5; AGPAT1; AGPAT4; AGPS; AHCYL2; AHNAK; AICDA; AIFM1.
MAZ controls expression of AIP; AKAP12; AKIRIN1; ALAD; ALCAM; ALDH1A2; ALDH4A1; ALDOA; ALKBH5; ALOX12B; ALPG; ALPI; ALX1; AMHR2; AMMECR1L; AMOT; AMOTL1; AMPD2; AMPH; ANGPTL7; ANKRD11; ANKRD13B; ANKRD17; ANKRD2; ANKRD27.
MAZ controls expression of ANP32A; ANXA6; ANXA9; AP1S1; AP1S2; AP3D1; AP3S1; APBB1; APC2; APLNR; AQP1; ARAP1; ARAP3; ARC; ARF3; ARF4; ARF6; ARFGEF1; ARFIP2; ARHGAP15; ARHGAP24; ARHGAP36; ARHGAP44; ARHGAP45; ARHGAP5.
MAZ controls expression of ARHGEF12; ARHGEF17; ARHGEF19; ARHGEF2; ARID1A; ARID4A; ARL2; ARL4C; ARL6IP6; ARMCX3; ARMCX4; ARNT; ARPC5; ARPC5L; ARRB2; ARRDC4; ARTN; ARVCF; ASB2; ASB7; ASCL1; ASCL2; ASGR1; ASIC1; ASS1.
MAZ controls expression of ASTN1; ATAD5; ATF2; ATF6B; ATF7; ATG12; ATL1; ATOSB; ATP13A4; ATP1A1; ATP1A2; ATP1A3; ATP1B2; ATP2A2; ATP2A3; ATP2B4; ATP5MC2; ATP5MC3; ATR; ATXN7L1; ATXN7L2; AUTS2; AZGP1; AZIN1; B3GALT5-AS1.
MAZ controls expression of B4GALNT1; BACE1; BACH2; BAG6; BAHD1; BARHL1; BAZ1A; BAZ2A; BCAM; BCAR3; BCAT2; BCL11A; BCL11B; BCL2L2; BCL9; BCL9L; BCOR; BDNF; BEGAIN; BEND4; BEX3; BHLHA15; BHLHE40; BHLHE41; BICD1.
MAZ controls expression of BLVRB; BMF; BMP1; BMP2; BMP4; BMP7; BMPR2; BMT2; BNC2; BNIP3L; BOLL; BRD2; BRDT; BRINP1; BRMS1L; BRSK2; BZW1; C19orf47; C19orf73; C1QA; C1QC; C1QTNF4; C1QTNF9; C1orf116; C1orf122.
MAZ controls expression of C1orf21; C1orf43; C21orf58; C2CD2L; C2orf50; C2orf69; C4A; C4B; C6orf89; CA10; CA14; CA7; CA9; CABP1; CACNA1G; CACNB2; CACNG2; CACNG4; CADM1; CADM2; CADPS; CALCOCO1; CALCR; CALD1; CALML5.
MAZ controls expression of CALN1; CAMK1G; CAMK2G; CAMKV; CAMTA2; CAPG; CAPRIN1; CAPSL; CARF; CASC2; CASK; CASKIN2; CASP8AP2; CASQ1; CASZ1; CAVIN1; CAVIN3; CBFA2T3; CBLB; CBLN2; CBX3; CBX6; CBX8; CCAR2; CCDC106.
MAZ controls expression of CCDC24; CCDC6; CCDC71L; CCDC81; CCER1; CCN2; CCND1; CCND2; CCNE1; CCNE2; CCNG1; CCNG2; CCNJL; CCP110; CCR7; CD109; CD151; CD248; CD40LG; CD44; CD47; CD68; CD72; CDC40; CDC42EP1.
MAZ controls expression of CDC42EP2; CDC42EP3; CDC42EP4; CDC42EP5; CDCA3; CDH2; CDH6; CDHR2; CDIPT; CDK12; CDK16; CDK17; CDK2AP2; CDK6; CDK8; CDK9; CDKN1A; CDON; CDX1; CEBPE; CELF1; CELF3; CELF4; CELF6; CEP135.
MAZ controls expression of CEP57; CERCAM; CFAP68; CFL1; CGB3; CGB8; CHAT; CHCHD7; CHD1; CHD2; CHD4; CHL1; CHM; CHPF; CHRD; CHRDL1; CHRM1; CHRNB2; CHST14; CHST5; CHST6; CHST8; CHST9; CIC; CILP.
MAZ controls expression of CIPC; CKS1B; CLC; CLDN15; CLDN16; CLDN19; CLDN4; CLDN6; CLDN9; CLIC1; CLIC5; CLIP1; CLIP2; CLIP3; CLOCK; CLSTN1; CLTC; CMC1; CNEP1R1; CNKSR2; CNMD; CNN1; CNN3; CNNM1; CNNM2.
MAZ controls expression of CNOT1; CNOT3; CNOT4; CNPPD1; CNST; CNTFR; CNTN2; CNTN4; CNTNAP2; CNTNAP5; COA7; COL11A1; COL11A2; COL12A1; COL18A1; COL1A1; COL1A2; COL25A1; COL27A1; COL4A5; COL4A6; COL5A2; COL5A3; COPS2; COPS3.
MAZ controls expression of COPS6; COPS7A; CORO1A; CORO7; COX8A; CPA5; CPLX2; CPNE6; CPNE8; CPSF7; CPT1B; CRB2; CREBL2; CREM; CRHR1; CRMP1; CRNKL1; CRTC1; CRTC2; CRYBG2; CS; CSAD; CSDE1; CSF3; CSH1.
MAZ controls expression of CSH2; CSHL1; CSNK1E; CSNK2B; CSRNP1; CSRNP2; CSRP3; CTCF; CTDSPL; CTDSPL2; CTNNBIP1; CTNND1; CTNND2; CUL2; CUL7; CWC15; CX3CL1; CXCL14; CXCR5; CXXC5; CYB561D1; CYB5D1; CYB5R3; CYBRD1; CYFIP1.
MAZ controls expression of CYP26A1; CYP4X1; CYP7B1; CYTH4; CYYR1; DAAM1; DAB2IP; DACH1; DAGLA; DAND5; DAPP1; DARS1; DAXX; DAZAP1; DBP; DCAF1; DCAF11; DCDC2; DCHS1; DCHS2; DCTN4; DCX; DDA1; DDAH2; DDIAS.
MAZ controls expression of DDIT3; DDR2; DDX3X; DDX5; DDX50; DDX6; DELE1; DENND2B; DENND2D; DENND5A; DENR; DES; DET1; DGKG; DGKZ; DHH; DHX15; DHX40; DHX58; DIAPH1; DIP2C; DIPK2A; DKK1; DKK2; DLC1.
MAZ controls expression of DLG2; DLG3; DLL3; DLL4; DLX1; DLX4; DMD; DMKN; DMPK; DNAI1; DNAI4; DNAJA1; DNAJB1; DNAJB12; DNAJB5; DNAJC14; DNAJC22; DNAJC4; DNMT1; DNMT3A; DNMT3B; DOCK4; DOCK6; DOK1; DOK3.
MAZ controls expression of DPAGT1; DPF2; DPT; DRD1; DRD3; DSC1; DSCAM; DSG3; DST; DTX1; DUSP14; DUSP26; DUSP4; DUSP6; DUSP7; DUSP8; DUSP9; DYRK1A; DZIP1; E2F1; E2F3; E2F8; EBAG9; EBF1; ECEL1.
MAZ controls expression of EDN2; EED; EEF1A1; EEF1G; EFEMP2; EFNA1; EFNA4; EFNA5; EFNB1; EFNB3; EFS; EGFLAM; EGR1; EGR2; EGR3; EHBP1; EHMT2; EIF1; EIF2A; EIF3A; EIF4A1; EIF4E; EIF4G1; EIF4G2; EIF5A.
MAZ controls expression of ELAPOR1; ELAVL2; ELAVL3; ELAVL4; ELF4; ELK3; ELOC; ELOVL4; ELOVL6; EMILIN1; EMX2; EN2; ENDOU; ENGASE; ENHO; ENKUR; ENOPH1; ENOX2; ENSA; ENTPD1; ENTREP3; EOMES; EP300; EPAS1; EPB41L1.
MAZ controls expression of EPB41L4B; EPHA1; EPHA2; EPHA7; EPHB2; EPHB6; EPN1; EPN2; ERBB3; ERC1; ERF; ERG; ERGIC3; ERRFI1; ESR1; ESRRA; ESRRG; ETF1; ETNK1; ETNK2; ETV1; ETV4; ETV5; EVA1C; EVC.
MAZ controls expression of EVC2; EVX1; EWSR1; EYA1; F13A1; F2; F5; FAF2; FAM131A; FAM181B; FAM20A; FAM210A; FAM216B; FAM219A; FAM241B; FAM53B; FAM53C; FAM72A; FAM76B; FANCD2OS; FANK1; FAXC; FBN1; FBRS; FBXL19.
MAZ controls expression of FBXL20; FBXL9P; FBXO11; FBXO24; FBXO36; FBXW7; FCGR2B; FCGR2C; FCHSD2; FDPS; FERMT2; FERMT3; FES; FEV; FEZF2; FFAR4; FGD1; FGD2; FGF11; FGF13; FGF14; FGF17; FGF3; FGF4; FGF5.
MAZ controls expression of FGF7; FGF9; FGFBP1; FGFR1; FGFRL1; FHL3; FIBCD1; FIGN; FIZ1; FKBP10; FKBP2; FKBP4; FKRP; FLI1; FLNC; FMNL1; FMO2; FMO3; FMR1; FN1; FNBP1L; FOS; FOSB; FOSL1; FOXA1.
MAZ controls expression of FOXA2; FOXB1; FOXD2; FOXE1; FOXI2; FOXJ3; FOXL2; FOXN1; FOXO1; FOXO3; FOXO4; FRAT1; FRMD3; FRMD6; FRS3; FSTL3; FSTL5; FTH1; FTHL17; FURIN; FUS; FUT8; FXR2; FXYD1; FXYD2.
MAZ controls expression of FXYD3; FXYD6; FYN; FZD10; FZD5; FZD7; G3BP2; GABARAP; GABARAPL2; GABBR1; GABPB2; GABRA3; GABRE; GADD45B; GADD45G; GAL3ST4; GALE; GALK2; GALM; GALNS; GALNT2; GALNT4; GAP43; GAPDH; GARS1.
MAZ controls expression of GART; GAST; GATA1; GATA3; GATB; GBX2; GDAP1L1; GDE1; GDF15; GDNF; GDPD1; GDPD2; GEM; GEN1; GET4; GFRA1; GGN; GGNBP2; GH1; GH2; GJB3; GJD2; GKAP1; GLA; GLI1.
MAZ controls expression of GLIPR2; GMFG; GNA11; GNAL; GNAO1; GNAS; GNGT2; GOLGA2; GOLGA8A; GOLGA8IP; GOT1; GPANK1; GPATCH2L; GPBP1; GPC3; GPC4; GPHA2; GPHN; GPM6B; GPR137B; GPR15LG; GPR162; GPR17; GPR173; GPR3.
MAZ controls expression of GPRC5C; GPX2; GPX4; GRHL2; GRIA1; GRIA3; GRID2; GRIK3; GRIN1; GRIN2B; GRIN2D; GRK5; GRK6; GRM1; GRM6; GRM7; GRN; GRPEL1; GSC; GSK3B; GSN; GSPT1; GSS; GTF2A1; GTF2H1.
MAZ controls expression of GTPBP2; GUCY2D; GYPC; H1-0; H1-10; H2AC20; H2AC21; H2AZ1; H2BC21; H3-3B; HACD1; HAPLN1; HAT1; HBP1; HCFC1R1; HCFC2; HCN2; HCRTR1; HCRTR2; HDAC1; HDAC11; HDAC3; HDAC4; HDX; HECTD1.
MAZ controls expression of HEPACAM; HERC4; HERPUD1; HES1; HEXIM1; HEXIM2; HHIPL1; HIC2; HIF3A; HILPDA; HIPK4; HLA-DMA; HM13; HMBOX1; HMG20A; HMG20B; HMGA1; HMGA2; HMGN2; HMX1; HNF1A; HNF1B; HNF4A; HNF4G; HNRNPA0.
MAZ controls expression of HNRNPA2B1; HNRNPA3; HNRNPD; HNRNPDL; HNRNPF; HNRNPH1; HNRNPH2; HNRNPK; HNRNPL; HNRNPR; HNRNPUL1; HOMER2; HOXA1; HOXA10; HOXA13; HOXA2; HOXA4; HOXA7; HOXA9; HOXB1; HOXB2; HOXB4; HOXB5; HOXB6; HOXB7.
MAZ controls expression of HOXB9; HOXC10; HOXC11; HOXC13; HOXC4; HOXC5; HOXC8; HOXD3; HOXD4; HPCA; HPCAL4; HPS5; HR; HRC; HRH3; HRK; HS6ST3; HSD11B1; HSD17B11; HSD17B2; HSD17B8; HSP90AB1; HSPA8; HSPB1; HSPD1.
MAZ controls expression of HSPE1; HSPG2; HTN1; HTR1A; HTR2C; HYCC1; ID1; ID3; ID4; IDH1; IER3; IER5; IFT80; IGF1R; IGF2; IGF2BP1; IGF2BP3; IGFBP6; IGSF1; IGSF8; IKZF2; IKZF4; IL10; IL11; IL11RA.
MAZ controls expression of IL13; IL16; IL17RC; IL18; IL1RAPL1; IL1RN; IL23A; IL24; IL36RN; ILDR2; ILF3; ILK; IMPDH1; INAVA; INCA1; ING2; INHA; INHBE; INO80; INPP5F; INSM1; INTS9; IPO4; IQUB; IRF2BPL.
MAZ controls expression of IRS1; IRX3; ISCU; ITGA10; ITGA11; ITGA3; ITGA5; ITGB1BP2; ITGB8; ITM2C; ITPKA; ITPR1; IVNS1ABP; JADE1; JADE2; JAG1; JAK2; JAKMIP1; JAKMIP2; JARID2; JAZF1; JPH1; JPH3; JPH4; JUN.
MAZ controls expression of JUNB; JUP; KANK3; KANSL1L; KAT5; KCNA3; KCNA7; KCNAB1; KCNAB3; KCNB2; KCNC1; KCNC2; KCNC3; KCND1; KCNE4; KCNE5; KCNH2; KCNH3; KCNH4; KCNH5; KCNIP2; KCNIP4; KCNJ10; KCNJ11; KCNJ4.
MAZ controls expression of KCNJ8; KCNK10; KCNK13; KCNMA1; KCNN4; KCNQ1DN; KCNQ4; KCNS1; KCNS3; KCNT2; KDELR1; KDM2A; KDM3A; KDM4A; KDM4D; KDM6A; KEL; KHSRP; KIF13A; KIF1B; KIF1C; KIFAP3; KIRREL2; KIRREL3; KLC2.
MAZ controls expression of KLF10; KLF12; KLF15; KLHDC3; KLHL1; KLHL3; KLHL4; KLK11; KLK13; KLK15; KLK5; KMT2A; KMT2B; KMT2D; KMT2E; KPNB1; KRAS; KREMEN2; KRT13; KRT14; KRT15; KRT17; KRT83; KRTCAP2; KTN1.
MAZ controls expression of KYAT1; L1CAM; LAG3; LAMA1; LAMA5; LAMP2; LANCL3; LARGE2; LASP1; LBX1; LCAT; LCE5A; LCK; LCN12; LCN2; LCOR; LDB1; LDB3; LDHB; LDLR; LEF1; LGALS1; LHFPL3; LHX1; LHX4.
MAZ controls expression of LHX6; LHX9; LIF; LIG3; LIMK2; LIN28A; LINC00305; LINC00324; LINC03122; LINS1; LIPE; LMAN1; LMNA; LMNB1; LMO3; LMO4; LMX1A; LOXL3; LPP; LRCH4; LRFN5; LRP1; LRP6; LRRC20; LRRC3B.
MAZ controls expression of LRRC4; LRRC8C; LRRFIP1; LRRN1; LRRN2; LRRTM1; LRSAM1; LSM12; LSR; LTBR; LUC7L; LUC7L2; LUC7L3; LVRN; LY6G6C; LY6G6E; LYL1; LYPLA2; LYRM4; M6PR; MAB21L1; MACO1; MAFA; MAFG; MAG.
MAZ controls expression of MAGED1; MAGED2; MALL; MAML2; MAMSTR; MANF; MAP2K6; MAP3K11; MAP3K13; MAP3K3; MAP3K6; MAP3K8; MAP4; MAP4K3; MAP9; MAPK10; MAPK12; MAPK3; MAPK7; MAPK8IP2; MAPRE3; MAPT; MARCHF6; MARCHF7; MARCKS.
MAZ controls expression of MARCKSL1; MARK2; MATR3; MAX; MBD6; MDFI; MDH1; MDK; MDM4; MEA1; MECOM; MED13; MEIS1; MEIS2; MEOX1; MEPCE; METTL16; METTL2A; METTL2B; MEX3C; MFAP2; MFSD5; MGAT3; MGP; MICAL2.
MAZ controls expression of MICALL1; MIDEAS; MIER1; MIER3; MINDY4; MIP; MIR17HG; MIR22HG; MIR9-1HG; MITF; MKNK2; MKRN1; MKRN4P; MLF2; MLLT10; MLLT6; MMD; MMP1; MMP14; MMP15; MMP2; MNT; MOB4; MOCS1; MOSPD1.
MAZ controls expression of MOV10; MPIG6B; MPO; MPZL1; MRC2; MRPL14; MRPS18B; MSI1; MSI2; MSL2; MSL3; MSN; MSX1; MT4; MTF1; MTMR14; MTNR1B; MTSS2; MTUS1; MTX1; MUCL3; MXD3; MXI1; MYADM; MYB.
MAZ controls expression of MYBPC3; MYBPH; MYC; MYCN; MYH4; MYH6; MYL1; MYL11; MYL3; MYLK2; MYO19; MYO3B; MYOZ1; MYOZ2; MYRF; MYT1; N4BP2L2; NAA35; NAA38; NAB2; NAGS; NALF2; NAP1L2; NAV2; NCAM1.
MAZ controls expression of NCAM2; NCDN; NCK1; NCOA2; NCOA3; NCOR1; NCS1; NDFIP1; NDRG2; NDST2; NDST4; NDUFS2; NDUFS4; NECAB3; NECTIN2; NEFH; NEO1; NETO1; NEURL1; NEUROD2; NEUROD4; NEUROG1; NEUROG3; NF1; NFATC4.
MAZ controls expression of NFIX; NFKB2; NFKBIA; NFYC; NHERF1; NHLH2; NIN; NIPBL; NKAIN3; NKIRAS1; NKX2-1; NKX2-2; NLGN1; NLGN2; NLGN3; NLK; NMNAT2; NNAT; NOB1; NODAL; NOL4; NOL4L; NOS1; NOSIP; NOTCH1.
MAZ controls expression of NOTCH3; NOVA2; NPAS2; NPAS4; NPDC1; NPEPPS; NPHP4; NPPA; NPR3; NPTX1; NPY; NR0B2; NR1D1; NR1H3; NR2E1; NR2F1; NR2F2; NR5A1; NR6A1; NRAS; NRF1; NRG1; NRP1; NRXN2; NSMF.
MAZ controls expression of NT5C1A; NTN3; NTRK2; NTRK3; NUAK2; NUDT3; NUFIP2; NUMBL; NUTF2; NUTM1; NXPH1; NXPH3; NXPH4; NYAP1; OCLN; ODF2; OGA; OGG1; OLIG2; ONECUT2; OPA3; OPHN1; OPRM1; ORAI1; ORAI3.
MAZ controls expression of ORC4; OSBPL10; OSBPL7; OSER1; OSM; OTOP2; OTUB1; OTUD7B; OTX1; OTX2; OVOL2; OXT; P3H4; P4HA1; P4HTM; PABPC1; PABPC3; PACSIN3; PADI1; PADI3; PAFAH1B1; PAFAH1B2; PAGR1; PAK3; PAK6.
MAZ controls expression of PANK1; PANK3; PAPOLG; PAPPA; PARD6G; PARP12; PATL1; PATZ1; PAX1; PAX2; PAX6; PBX1; PBX2; PBX3; PCBP2; PCBP4; PCDH1; PCDH11X; PCDH11Y; PCDH17; PCDH20; PCDH7; PCDH9; PCF11; PCIF1.
MAZ controls expression of PCNT; PCOLCE; PCSK2; PCYT1B; PCYT2; PDCD10; PDE11A; PDE2A; PDGFB; PDK2; PDLIM3; PDS5B; PDZD4; PDZD7; PDZK1IP1; PELI3; PELP1; PENK; PEPD; PER1; PEX5L; PFN1; PGAP2; PGAP4; PGC.
MAZ controls expression of PGR; PGRMC2; PHACTR3; PHC1; PHC2; PHEX; PHF12; PHF13; PHF20L1; PHF21A; PHF6; PHGDH; PHKG2; PHLDB1; PHOX2B; PHYHIP; PI15; PI4KB; PIAS3; PIGL; PIGO; PIGV; PIGW; PIK3AP1; PIM1.
MAZ controls expression of PIP5K1A; PITPNC1; PITPNM1; PITX2; PITX3; PJA1; PKN1; PKN3; PKP3; PKP4; PLA2G15; PLA2G2E; PLA2G7; PLAG1; PLAT; PLAUR; PLCB2; PLCB3; PLEC; PLEKHA6; PLEKHB1; PLEKHG2; PLEKHH3; PLIN1; PLK3.
MAZ controls expression of PLPP1; PLS3; PLSCR3; PLXDC2; PLXNC1; PMVK; PNCK; PNKD; PNN; PNRC1; POC1B; POGK; POGZ; POLR1D; POLR1G; POLR1H; POLR2A; POLR3GL; POSTN; POU2AF1; POU2F1; POU2F3; POU3F2; POU3F3; POU4F1.
MAZ controls expression of POU5F1; PPARG; PPFIA3; PPIG; PPM1A; PPM1E; PPM1J; PPM1N; PPOX; PPP1CA; PPP1CB; PPP1R10; PPP1R12A; PPP1R12B; PPP1R16B; PPP1R8; PPP1R9B; PPP2R2B; PPP2R2C; PPP2R5D; PPP2R5E; PPP3CA; PPRC1; PPT2; PPY.
MAZ controls expression of PPY2P; PRAC1; PRCP; PRDM12; PRDM13; PRDM16; PRDM8; PRDX5; PRELP; PRG4; PRKACA; PRKAG3; PRKAR2B; PRKCE; PRKCG; PRKCH; PRKCI; PRKD2; PRMT1; PRMT6; PROX1; PRPH; PRR34; PRR7; PRRC2A.
MAZ controls expression of PRRG2; PRRG3; PRSS12; PRSS8; PRTFDC1; PSD; PSD2; PSIP1; PSMC3IP; PSMD2; PSMD3; PTAFR; PTBP1; PTCHD1; PTF1A; PTGER2; PTH1R; PTH2; PTK7; PTMA; PTMS; PTPN5; PTPN7; PTPRF; PTPRG.
MAZ controls expression of PTPRJ; PTPRR; PURA; PURG; PVALB; PWWP3B; PYHIN1; PYM1; PYROXD2; PYY; QPRT; QRICH1; R3HDM1; R3HDM2; R3HDML; RAB10; RAB13; RAB21; RAB2A; RAB31; RAB33A; RAB38; RAB3A; RAB3C; RAB5B.
MAZ controls expression of RAB5C; RAB5IF; RAB6B; RAB7A; RABGGTA; RAD17; RAD21; RAD23B; RAI1; RALGDS; RALY; RAMP2; RANBP10; RANBP17; RAP1GAP; RAP1GDS1; RAP2A; RAP2C; RAPGEF1; RAPGEF3; RAPGEFL1; RARA; RARB; RARG; RASA4.
MAZ controls expression of RASGRP2; RASIP1; RASL10A; RASSF2; RAX; RB1CC1; RBBP7; RBFOX1; RBFOX2; RBM39; RBM4B; RBMS1; RBMX; RBP4; RBPJ; RBPJL; RBPMS; RCOR2; RCVRN; RDH10; RDH8; RELL2; REM2; REPS2; RERE.
MAZ controls expression of REST; RETREG2; RFX1; RFX3; RFX4; RFX5; RGL1; RGL2; RGMA; RGS3; RGS7; RGS9BP; RHBDD3; RHBDL3; RHOA; RHOB; RHOBTB2; RHOC; RHOG; RHOT1; RIBC1; RILPL2; RIMS1; RIPOR1; RLIM.
MAZ controls expression of RMI1; RNF111; RNF112; RNF138; RNF183; RNF2; RNF216; RNF220; RNF39; RNF44; RNF5; RNMT; RO60; ROBO3; ROBO4; ROCK1; ROCK2; ROR1; RORA; RORB; RPL12; RPL15; RPL24; RPL41; RPL5.
MAZ controls expression of RPRD1A; RPRD1B; RPRD2; RPS6KA5; RPS6KL1; RRAS; RRP36; RRP8; RSF1; RTF1; RTKN; RTN2; RTN3; RTN4RL2; RTP1; RUNDC3A; RUNX3; RXRB; RXRG; RYBP; RYR1; RYR2; S100A10; S100A14; S100A16.
MAZ controls expression of S100A4; S1PR1; S1PR2; S1PR4; SALL1; SAMD11; SAP130; SAR1A; SART3; SASH3; SATB1; SBF2; SBSN; SCAF8; SCARF1; SCD; SCEL; SCN3B; SCN5A; SCN8A; SCUBE2; SCUBE3; SDC1; SDCCAG8; SDE2.
MAZ controls expression of SDHAF2; SEC14L2; SEC14L3; SEC24C; SEC24D; SEC61A2; SEC63; SELENOM; SEM1; SEMA4C; SEMA7A; SENP1; SENP2; SENP3; SENP7; SEPTIN4; SEPTIN5; SEPTIN7; SEPTIN9; SERINC2; SERP1; SERPINB2; SERPINI1; SERTAD1; SERTAD3.
MAZ controls expression of SESN1; SESN2; SESN3; SET; SETD7; SETDB1; SEZ6L2; SF1; SFRP2; SFSWAP; SH2B3; SH2D3C; SH3BP5L; SH3TC1; SH3TC2; SHANK1; SHANK2; SHC1; SHH; SHROOM2; SIN3A; SIPA1; SIRT6; SIT1; SIX1.
MAZ controls expression of SIX2; SIX4; SIX5; SKIDA1; SLAIN1; SLAMF9; SLC12A4; SLC12A5; SLC12A7; SLC13A3; SLC14A1; SLC16A2; SLC16A4; SLC16A6; SLC17A6; SLC18A3; SLC22A17; SLC25A12; SLC25A23; SLC25A37; SLC27A3; SLC2A1; SLC32A1; SLC34A3; SLC38A1.
MAZ controls expression of SLC39A11; SLC39A13; SLC39A2; SLC39A5; SLC39A7; SLC41A1; SLC44A1; SLC44A4; SLC4A10; SLC4A2; SLC5A1; SLC5A2; SLC6A12; SLC6A14; SLC6A16; SLC6A7; SLC6A9; SLC7A10; SLC7A8; SLC9A2; SLCO2A1; SLIT3; SLITRK1; SLITRK3; SLITRK5.
MAZ controls expression of SMARCA1; SMARCA2; SMARCA4; SMARCC1; SMARCD3; SMC1A; SMC3; SMC4; SMC6; SMG5; SMG7; SMNDC1; SMPD3; SNAP25; SNCA; SNCB; SNPH; SNRK; SNRPA1; SNX12; SOCS2; SOD3; SON; SORBS1; SORBS3.
MAZ controls expression of SORCS1; SOX10; SOX11; SOX12; SOX15; SOX17; SOX21; SOX30; SOX4; SOX5; SP1; SP140; SP3; SP4; SP6; SP7; SP8; SPAG8; SPAG9; SPARC; SPATA31E1; SPATA6L; SPATA8; SPCS2; SPEG.
MAZ controls expression of SPI1; SPIB; SPINT1; SPMIP6; SPPL3; SPRED2; SPRY4; SPTBN4; SPTSSB; SRC; SRCIN1; SRF; SRGN; SRPX; SRRM1; SRRM2; SRSF2; SRSF5; SRSF6; SSBP2; SSBP3; SSR1; ST3GAL1; ST3GAL2; ST7.
MAZ controls expression of ST8SIA2; ST8SIA5; STAB1; STAC2; STAC3; STAG1; STAG2; STARD8; STAT3; STAT6; STC1; STC2; STIP1; STK3; STMN2; STRN4; STX11; STX16; STX5; STX6; SUFU; SULF2; SULT2B1; SUMO1; SUPT16H.
MAZ controls expression of SUPT3H; SUV39H1; SV2B; SVBP; SWT1; SYN2; SYNC; SYNCRIP; SYNE1; SYNE2; SYNJ1; SYNPO2L; SYT11; SYT3; SYT4; SYT7; SZRD1; TAB2; TAC1; TAC3; TACC2; TAF1; TAF10; TAF15; TAF9.
MAZ controls expression of TAGLN; TAOK1; TAOK2; TAS2R41; TBC1D10A; TBC1D10C; TBC1D14; TBC1D32; TBCC; TBX2; TBX3; TBX6; TCEA3; TCEAL8; TCF12; TCF15; TCF21; TCF4; TCF7L1; TCF7L2; TCIRG1; TCP11L2; TCTA; TEAD2; TEAD3.
MAZ controls expression of TENT5A; TERF2; TFAP2C; TFAP4; TFB2M; TFDP2; TFE3; TFIP11; TFPI2; TGFB2; TGFB3; TGIF1; TGIF2; TGM1; TGM6; THBS3; THEM5; THNSL1; THOC6; THPO; THRA; THRAP3; THRB; TIAL1; TIE1.
MAZ controls expression of TIMM10B; TINAGL1; TJAP1; TLE3; TLK1; TLK2; TLNRD1; TLX1; TMCC3; TMEFF1; TMEM106B; TMEM109; TMEM125; TMEM132E-DT; TMEM151A; TMEM187; TMEM191A; TMEM208; TMEM209; TMEM255A; TMEM256; TMEM35A; TMEM51; TMEM51-AS1; TMEM74B.
MAZ controls expression of TMEM79; TMEM86A; TMEM94; TMIE; TMLHE; TMUB1; TNFAIP8L1; TNFRSF1A; TNFSF13; TNFSF15; TNKS1BP1; TNNC2; TNNI2; TNNI3; TNNT2; TNNT3; TNPO1; TNPO2; TNPO3; TNRC6A; TNS1; TNS2; TNXB; TOB1; TOB2.
MAZ controls expression of TOPBP1; TP53; TP53I11; TPBG; TPI1; TPM2; TPM3; TPT1; TRAF4; TRAIP; TRAPPC3; TRERF1; TREX1; TRH; TRIB1; TRIB2; TRIM25; TRIM3; TRIM33; TRIM41; TRIM46; TRIM6; TRIM8; TRIOBP; TRIP10.
MAZ controls expression of TRMT11; TRMT112; TRMT1L; TRMT2B; TROAP; TRPC4; TRPS1; TRPV5; TRPV6; TRRAP; TSC22D2; TSC22D3; TSEN54; TSHR; TSNAXIP1; TSPAN2; TSPAN33; TSPAN7; TSPYL2; TSR1; TSSK3; TTC9C; TTI1; TTLL6; TUB.
MAZ controls expression of TUBA4B; TUBA8; TUBB2B; TUBB4A; TUG1; TUT1; UBA3; UBAC2; UBAP1; UBE2B; UBE2D3; UBE2H; UBE2K; UBE2L3; UBE2N; UBE2R2; UBE2Z; UBE4B; UBQLN1; UBR4; UBR5; UBTF; UCHL5; UGP2; UHMK1.
MAZ controls expression of ULK1; UNC119; UPF2; USF1; USH1G; USP2; USP51; USP54; USPL1; UST; UTP18; VAMP4; VAMP8; VANGL1; VASP; VAT1; VCAN; VCL; VEGFA; VEGFB; VEZF1; VGF; VGLL4; VIM; VIS1.
MAZ controls expression of VKORC1L1; VLDLR; VPS13C; VPS25; VSIG2; VSX1; VWA1; WAC; WASF1; WBP1; WBP2NL; WBP4; WDR12; WDR13; WDR81; WDR90; WFDC2; WFIKKN1; WNK1; WNK4; WNT1; WNT2; WNT3; WNT5A; WNT7A.
MAZ controls expression of WRAP53; WRN; WT1; WWC1; WWC2-AS2; WWC3; WWP2; XPO1; XPR1; XRN2; XYLT2; YARS1; YBX2; YEATS2; YPEL4; YRDC; YTHDC1; YTHDF3; YWHAB; YWHAE; YWHAG; YWHAQ; YWHAZ; ZBTB10; ZBTB17.
MAZ controls expression of ZBTB26; ZBTB37; ZBTB4; ZBTB7B; ZBTB9; ZC3H10; ZC3H11A; ZC3HAV1L; ZCCHC24; ZCCHC7; ZCWPW1; ZDHHC14; ZDHHC15; ZDHHC5; ZEB1; ZER1; ZFAND3; ZFHX3; ZFP36L1; ZFP91; ZFPM2; ZFX; ZFY; ZFYVE1; ZIC2.
MAZ controls expression of ZIC4; ZMYM2; ZMYM5; ZMYND8; ZNF143; ZNF24; ZNF263; ZNF277; ZNF32; ZNF341; ZNF362; ZNF384; ZNF385A; ZNF395; ZNF436; ZNF462; ZNF485; ZNF496; ZNF503; ZNF521; ZNF524; ZNF532; ZNF575; ZNF579; ZNF580.
MAZ controls expression of ZNF644; ZNF646; ZNF668; ZNF687; ZNF703; ZNF710; ZNF775; ZNRF1; ZSCAN2; ZZZ3.
MAZ has its expression controlled by AHR; E2F1; E2F4; GATA4; ITGAL; LEF1; LMO2; MYB; NKX2-1; NRF1; PCBP1; RB1; SP1; SPZ1; TCF3; TFDP1; TFDP2; VDR; ZBTB14.